mmu-miR-3097-5p
Mus musculus, DIANA-TarBase v9

Targets supported by HITS-CLIP (6):
Hapstr1, Krt14, Nup50, Smc1a, Strap, Tigit
